HTR2B (Homo sapiens): relations recorded in MSigDB transcription factor motif sets

HTR2B has its expression controlled by GATA4; LEF1; SPI1.